ZFP90 (ZFP90 zinc finger protein)
Homo sapiens, ChEA3 tissue library, muscle

Content: genes co-expressed with the factor in samples of this tissue

Co-expressed genes (300):
SCAMP1, RP11-453E17.3, ZNF322, RP11-145E5.5, AC092835.2, SMURF2P1, RP11-266K4.1, UBE2Q2P16, CSNK1G1, DUXAP8, GS1-259H13.13, ATE1OSP, STRIP1, MIPEPP3, CSNK1A1, RP11-55J15.2, ZNF512, RP11-763B22.3, RP11-77K12.5, RP11-1223D19.1, RPSAP41, RIOX1, IFITM4P, DEFB109B, RP11-495P10.10,
RP11-403I13.4, AC093724.2, PRIM2, RP11-23J9.7, AC108938.5, CTD-2313N18.7, DEFB109D, ZBTB32, CTD-2547E10.6, TMED6, YTHDF3, RP11-848G14.2, H3P4, AC005779.2, RP4-614O4.11, RP11-508N22.9, AC007389.1, MICE, RP11-113D6.10, RPS21P4, RP11-697N18.3, PFN1P3, RP11-119D9.4, CSPG4P5, UBE2Q2P6,
SLC30A5, IFT70B, TRIM26BP, KLRA1P, AC004381.8, PDZK1P1, AC090958.5, UBXN8, IMPA1P1, OR7E101P, RP5-937E21.8, PPP1R2P1, SPTLC1P1, TMEM247, GS1-600G8.4, GIMD1, ACMSD, AC025263.3, C3orf85, XX-FW81066F1.2, REG3A, RP11-844P9.2, RP11-141C7.5, RP11-369J21.13, FAM25BP,
RP11-382B18.5, RP11-343C2.7, CEACAM20, LMAN1L, OR52V1P, IGHE, ENPP7P3, RP3-465N24.5, C11orf97, RP11-343C2.9, UOX, ZBTB45P1, TCL1B, RNASE2, CPLX3, PFN1P4, GLUD1P6, PSPC1P1, WHR1B, SIGLEC22P, RP11-433C9.3, NR2E3, ANKRD62P1, CYP4F2, CALHM6,
RAB40AL, CLEC20A, ANTXRLP1, RP11-1223D19.2, AL365273.1, AC000095.12, MRPL35P3, ENPP7P4, OOSP1, RP11-73B2.6, PPP1R2P6, REP15, PKD1L3, RNF186, SAA2-SAA4, AC009120.3, HCG22, CTD-2285G11.1, TEX21P, ESRRAP2, HSD3B1, ATXN3L, LINC03124, PARP4P3, CYP4A26P,
RP11-586K12.13, RNY4P13, DEFB109A, RP11-248C1.3, OR2C3, GOLGA8M, AC144568.4, AC010547.9, ULK4P2, MS4A15, CCDC196, TP53TG3D, RP11-15B24.3, PPP1R2P2, RP11-322N21.2, SNX18P26, FAM25A, OR5H5P, NME2P1, AC003958.1, KRT41P, CD99P1, GJB4, RP11-192N10.2, UGT2B7,
RP11-262H14.11, DEFB131A, AC090774.2, RP11-303G3.6, RP11-402G3.5, CTD-2666L21.1, LMO7DN, XXBAC-BPG32J3.20, CEP164P1, RP11-741G21.1, CHST4, PGA4, PLGLB2, RP11-403P17.5, BEND3P1, OR2A1, CYP2G1P, PRSS2, KRTAP5-2, ANTXRL, RNASE7, RP11-23J9.6, AC018804.6, ZNF761, OR4A40P,
TDH, PGBD4P3, RP11-475I24.9, RP11-885B4.2, ZNF550, LA16C-306E5.2, CTC-479C5.6, RP11-27I1.4, AC243587.1, HMGN2P5, RP11-84A14.6, RP11-553K23.2, RNF2P1, PGA5, HSFY2, KIZ, PFN1P8, RP11-182J1.14, MGAM2, RP11-131M6.1, RP11-106M3.2, RP11-335G20.7, GRAMD4P2, RP11-157L3.6, CASP8AP2,
IFT70A, LINC00431, CTC-459F4.6, SULT1A3, SNX18P2, NBPF5P, RP11-403I13.9, AGAP13P, ZNF137P, RP11-15H20.8, FCGR1A, RP11-401E5.2, RP11-69H7.2, RP11-81A22.5, NUPR2, SFTA2, FAM187B2P, TMEM139, ACSM4, VPS11, RP11-206L10.8, SPINK7, RP11-1221G12.2, RNASE3, HMGN2P27,
MUC22, AC007228.8, RP11-83J16.3, CDIPTOSP, GPAA1P2, RP11-440I14.4, CDK3, PRSS51, RAB40A, OR4N2, SRD5A2, RP11-50E11.2, SEPTIN14P19, RP11-478C6.2, RP11-346J10.2, IDSP1, RP11-10K17.3, ABCB1, RAB44, MOXD2P, RP11-294C11.9, RP11-104G3.2, RP11-353N4.5, HMGN2P20, RP11-474N8.9,
GPR79P, SRP54-AS1, CSPG4P3Y, GJA9, CSPG4P4Y, RP13-644M16.4, GLUD2, RP4-777O23.3, RP11-529I21.2, FAM187A, HLA-DRB6, FAM91A3P, OR5BT1P, EXO5, SIGLEC6, CELF6, OR5BK1P, ALPP, RRN3P2, H2BP1, RP11-119F19.4, LDHAL6B, RP11-58C22.1, RP5-1173I20.1, C3orf86P,
RP11-402G3.3, HLA-J, RP11-166N6.3, RP11-686G8.1, RP11-204M4.2, TUBA3D, CYP2G2P, MT1X, SHQ1, RP11-407P15.1, OR6E1P, RP11-294C11.11, FAM74A3, KRT18P12, SERHL2, TPTE2P3, LINC00674, RP11-274B21.13, SMIM2, OVCA2, CCL27, CLDN34, RP11-903H12.5, RP11-392E22.5, RP11-322E11.6
